# ABpraaaapp

Organism: Caenorhabditis elegans
Source: WormBase anatomy annotations

embryonic cell

Genes expressed here (4):
- hcp-3 (Histone H3-like centromeric protein hcp-3): uncertain, WBPaper00005281
- egl-18 (Putative transcription factor egl-18): WBPaper00004833
- elt-6 (Transcription factor elt-6): WBPaper00004833
- ten-1 (EGF-like domain-containing protein;Teneurin-1;Tox-GHH domain-containing protein): WBPaper00025239

Genes expressed here: WBPaper00040986 (4):
- ceh-32 (Homeobox protein ceh-32)
- F21D5.9 (C2H2-type domain-containing protein)
- R144.3 (C2H2-type domain-containing protein)
- lin-11 (Protein lin-11)

Identifier: WBbt:0006690
Parent terms: is a embryonic cell
